# positive regulation of chemotaxis

Organism: Homo sapiens
Source: miEAA, miRPathDB GO Biological process mature

microRNAs (19):
hsa-miR-125b-1-3p, hsa-miR-126-3p, hsa-miR-133b, hsa-miR-144-3p, hsa-miR-145-5p, hsa-miR-146a-5p, hsa-miR-155-5p, hsa-miR-198, hsa-miR-199a-3p, hsa-miR-199a-5p, hsa-miR-21-5p, hsa-miR-22-3p, hsa-miR-223-3p, hsa-miR-224-5p, hsa-miR-23a-3p, hsa-miR-451a, hsa-miR-487b-3p, hsa-miR-574-3p, hsa-miR-9-5p
